Organism: Schizosaccharomyces pombe
Source: Gene Ontology annotations
Aspect: molecular function
Evidence codes: EXP inferred from experiment; IBA biological aspect of ancestor; IDA direct assay; IEA electronic annotation; ISO sequence orthology; ISS sequence or structural similarity; NAS non-traceable author statement

Genes annotated directly (10):
- cpc2 (40S ribosomal protein RACK1): enables, IDA PMID:12972434; IEA; IBA
- eif21 (translation initiation factor eIF2A): enables, ISS
- gcn1 (translation initiation regulator Gcn1): enables, ISS
- mtg2 (GTPase Mtg2): enables, ISO
- rmt3 (ribosomal protein arginine N-methyltransferase Rmt3): enables, IDA PMID:15175657
- rng3 (UCS-domain protein Rng3): enables, EXP PMID:19098712
- srp72 (signal recognition particle subunit Srp72): contributes to, IBA
- tif51 (translation elongation factor eIF5A): enables, IEA; ISO
- tif512 (translation elongation and termination factor eIF5A): enables, IEA; ISO
- zuo1 (zuotin): enables, IEA; IBA

Genes annotated directly: enables, IEA (5):
cbp6 guf1 mdm28 SPOM_SPAC27E2.03C tif6

Genes annotated directly: enables, IBA (7):
- hel2 (ubiquitin-protein ligase E3)
- sec6102 (translocon subunit Sec61-like protein)
- eft202 (translation elongation factor 2 eft202)
- sec61 (translocon alpha subunit Sec61)
- eft201 (translation elongation factor 2 eft201)
- ria1 (GTPase Ria1)
- tif211 (translation initiation factor eIF2 subunit alpha)

Complexes and other annotated entities (1):
- DOM34-HBS1 ribosome dissociation complex: enables, NAS PMID:20890290

Further genes annotated to more specific terms (15):
- cid14 (TRAMP complex poly(A) polymerase subunit Cid14)
- dhx29 (ATP-dependent RNA/DNA helicase)
- mba1 (respiratory complex assembly protein)
- mrh5 (RNA helicase)
- mtf2 (translation protein)
- mti2 (translation initiation factor IF-2Mt)
- mti3 (mitochondrial translation initiation factor)
- nmd3 (export adaptor Nmd3)
- rkr1 (ubiquitin-protein ligase E3)
- rli1 (Fe-sulfur ATPase Rli1)
- rqc2
- rrf1 (translation termination factor Rrf1)
- sce3 (translation initiation factor)
- sui1 (translation initiation factor eIF1)
- tma22 (mitochondrial translation initiation factor)

GO term: ribosome binding
Binding to a ribosome.
Identifier: GO:0043022
Parent terms: is a ribonucleoprotein complex binding
Child terms with annotated genes: ribosomal large subunit binding (8); ribosomal small subunit binding (6); mitochondrial ribosome binding (6)
